Gene list: Monocyte (part 2 of 3)
Species: Homo sapiens
Database: Enrichr library Jensen TISSUES
Set type: genes or proteins expressed in a tissue or cell type
Resource: http://tissues.jensenlab.org/

Genes, continued:
TBC1D10A, MICAL1, NDUFB8, NUP210, SLC29A3, PAK3, ELAVL1, PLSCR1, SACK1A, CWC22, ELOVL1, PPP3CC, PRDX1, FNBP4, DPF2, ZFR, SELENOF, CXCR2, COX11, A1BG, EIPR1, COPG2, ANKRD17, TET2, FAM120A2P,
GIT2, JSRP1, CAMLG, LIMD2, ACTN1, RBCK1, OTUD6B, UBC, PF4, USP34, CLIC6, CD47, TMEM256, TRAF7, NDUFA12, LGALS9, SH2D4B, THEM6, APOBEC3G, TMEM128, RERE, UQCC1, GNPAT, ITSN2, FTCD,
PRPSAP1, SMCHD1, TOMM7, CDK6, GOLGB1, H4C8, AP3D1, TFEC, WBP2, KCTD16, TBR1, TBC1D4, SREBF2, ADSL, SAR1A, SIGIRR, COQ5, GSAP, ERCC5, RAB15, PGK2, KRT24, SRPRA, RETSAT, UBE2A,
DORIP1, HNRNPH2, PLD2, LIN54, GPBP1L1, CASP6, EIF4EBP2, RAF1, QPCT, NDUFS6, DNAJC25-GNG10, ABCA4, PABPC1L2A, P2RY13, ETFA, FBXW7, SNUPN, PABPC3, MYCBP2, APIP, SGSH, GBE1, ACAP2, PRKAA2, FAM156A,
TMOD3, RAB3B, BCL2L14, TRADD, GAR1, RAB4BP, MTIF2, MAPK6, DPP4, DCTPP1, POU6F2, ACOT9, PIN4, CDA, HNRNPCL1, ZNF32, SLC4A2, IVNS1ABP, RPS23, GNPTAB, TMEM245, NDUFB4, CHMP4A, GNAO1, DUSP3,
H4C16, LCN2, RTF2, DPH1, LGALS3, HAT1, TKT, SEC11C, SLC35D2, HSPH1, SLA, CCDC125, MPI, SAP30L, RAB20, NME1, EIF3H, HOMER2, FCGR3B, UGP2, AIMP2, SPIN1, KRT37, ZNF143, LPCAT3,
FRY, NPR1, FZD2, NKAIN4, VCP, ZFAND5, CHRNB2, C8A, STAG3, RAP1GAP, IGFLR1, GAK, SPAG17, ARHGAP31, PKHD1L1, B3GALT4, ECI1, RPS27, EHBP1L1, IRAK1, VKORC1, GEMIN4, SPI1, FPGS, ACTR2,
ATXN7, PIK3C3, TDP1, KLHDC2, DRG2, MSH5, NUDT2, SIDT2, CT45A5, AGTPBP1, PACS1, COPRS, SCAND3, DENND4B, TCERG1, NOSIP, C1orf198, DCAF11, CMC2, SERPINB12, LCAT, PTPN18, MLH1, NLN, THOP1,
GMEB1, FMR1, KRT9, CETN3, THAP11, OSBP, YIF1B, ADAMTSL1, SLC39A1, SIRT2, ADRA1B, METTL15, GID8, UBE2G1, PSMB5, PTGR1, GLRX3, SERF1A, ALG13, CERKL, VOPP1, ATG4C, SFT2D1, CLMN, DCN,
MRPL9, RIMOC1, TRPT1, UBE3A, SMARCA2, ARHGAP42, ANXA2, SMAD9, MED20, INPP5A, CKMT2, COL6A6, FCGRT, CD164, KPNB1, ZNF219, KAT2B, SMG5, SPEN, CSNK2B, CYB5R5, CNIH4, NKAP, RXRA, ATP6V1B2,
COL6A5, DNTTIP1, CEBPZ, NBEAL2, HDHD5, TDG, GSTP1, FAM89B, FAM53B, UPF2, DNAJC2, OAS1, PARL, ACTR1B, RPGR, TK1, C11orf21, GNG10, AZIN1, COL2A1, SMARCB1, ARL14EP, ARMC5, BBS9, DCTN6,
OGFRL1, GPHRA, RPP30, MSL3, KRT76, PANK4, TEX2, TATDN1, H1-3, MRPS34, TIGD7, DCP2, NUDT16, CDK19, GRIK1, EVA1A, ARL13A, MARCHF2, TXN2, UBA3, CLASP2, MTSS2, ARHGAP5, NEBL, RBM27,
PSME4, FLCN, PHKB, USH1C, RDH11, PLEKHG4, MAK, CCP110, DUOX2, NR2C2, DMKN, MRPL35, RBM22, DAB1, SLCO3A1, LSP1, S100P, PYM1, FCGR1A, SMC1A, NUP107, STX3, ZNF419, A6NFM0, HDGF,
BUD31, INPP1, ZUP1, HECTD1, BCAS2, PUM3, RPS17, SEPTIN2, BCL2A1, THAP7, TMED10, ACSL1, SON, CORO1C, LYVE1, SLC1A5, ATP4A, TCP1, ATP5MG, SMG7, RTP4, TIGAR, RAD21L1, HACD3, BAG5,
RP2, CELF5, PSMD9, PFDN6, RPA3, NDUFAF2, SLC38A2, MBTPS1, RPAIN, ATP1A4, TXNL4A, MYH9, PFDN2, MYDGF, USP8, SLC8B1, TMT1A, PSMB10, REPIN1, SERPINB2, PSMC2, LSM5, KIAA0930, GLMP, KRT20,
PON3, PYCARD, ITGA9, PRKCD, IDE, NCOA7, CUL4A, MRPS31, ROMO1, PDK3, CKS2, H2AC19, TMEM41A, BOK, SCARB2, ATP6AP1, ZFYVE16, EIF4G3, VPS45, PPIP5K2, UQCRFS1, DNAJC4, SIN3B, HSDL2, GSR,
TFE3, CD36, SUN2, SPATA18, ZNF83, MFRP, ETFRF1, MAPKAPK5, FNIP1, DEFA1B, APOBR, PPP2CA, NOL11, CHURC1-FNTB, PDS5B, GATD1, RAB11FIP5, METTL5, ZBED1, TMOD1, GDPD2, HMGN2, GMFB, INTS6, ARHGAP4,
CDC14B, AKAP11, FCGR2B, WDR91, SEBOX, KAT6A, RPL10L, UFD1, STRIP1, PROCR, XAGE2, RAB3C, PGRMC2, GGH, ALG8, PYGB, KGD4, MSH3, NUMA1, TUBA1C, GMPS, MOAP1, SCN10A, SNRNP25, ABITRAM,
SUMO3, BAG1, HPX, ALDH6A1, GLUD2, CLGN, FGB, RCC1, NIBAN1, SAT1, LCLAT1, PRMT7, TSLIG3A, TSPY4, SEC23IP, NUDT12, ACTR3, SEL1L, ANO6, CHMP2A, MRPL19, CYB561D2, ABCC1, SEC61B, KRT12,
LCP1, POLR2B, TSFM, PLG, IFNGR2, ECSIT, LTN1, USP17L27, MTMR6, ABI1, EIF4ENIF1, SLAMF7, MLLT1, FGG, TRAK1, PSMB7, M6PR, PLBD2, F2RL1, HEATR3, GC, DCTN3, AP4S1, ZNF507, CTSL,
CENPT, ZNF787, WNK4, PLXNA1, CPT1B, PLA2G4A, SANBR, HNRNPU, NRK, CBX8, ISG20, FNBP1L, ACTR10, BRD2, EIF4E3, NDUFA3, KLC2, GZMA, TGM7, SLAIN2, MED13L, OGT, VPS29, PRRT3, UBE4A,
WDR48, H2AC13, GRB7, RAB23, HDAC7, CISD1, TUBA1A, DDHD1, MAPKBP1, TRPV2, FRMPD4, VPS8, ADCY5, SRP68, PDCD6IP, STX11, RIPK1, DUT, ARPP19, CCZ1, PRKD1, SLC35E1, EEF1D, FES, KIF3B,
NAXD, SNU13, KDM4D, MEF2B, MICOS13, RFLNB, RAC3, CBR1, NRG1, MARK4, ZNF300, DDB2, F11R, WWP2, SLA2, ABCA5, LPAR6, TNKS2, HUWE1, ASCC2, ANXA6, HIF1A, UBA1, CNST, GTPBP4,
SEPHS2, KIF5A, ATP1A1, TAF9, IGFALS, TTLL12, MRPL22, ANXA5, H2BC13, HEATR1, SNRNP70, WAS, APBB1IP, CCDC8, TP53RK, FAM193B, RASSF4, OR52K1, MVP, MDN1, MAU2, GMPPA, MRPL4, BLMH, ALDH1B1,
SEMA4C, EIF5A2, PNPT1, PRKAR2A, ATP13A3, CLIC5, DALRD3, HPS5, PARVG, ANKRD13C, TFAM, PRSS1, YLPM1, HLA-DQA2, RPS24, SUGP2, EMC1, IRF2BP1, CDC26, AIMP1, NDUFS4, UCHL5, STK38L, MRPL40, RIMS2,
UBL4A, CPSF6, INTS3, ZNF217, EIF3L, FILIP1, S100A4, ARID1A, SERP2, MAPK1, NMI, SUCLG2, LRRC39, LGALS9B, RIMS1, VDAC2, DYM, RPS19, SLC25A1, RAB18, SAE1, EI24, MCUR1, PPP1R10, SLC35A4,
SLC6A6, SCAP, PCBD1, CNOT8, EIF4A1, RPN1, PMVK, SMARCAL1, PRG4, MAFF, TMCC2, C6orf120, NFE2L1, AHR, AP1S3, SYCP1, CDYL, COL1A1, ANKZF1, FBN2, SLC17A5, GRK2, NOP2, NASP, H3-3A,
PSMC4, DDX53, PFKL, RAB14, SF3B1, SCAF8, CYRIB, ADAMTSL4, DCAF6, ASAP2, RPS19BP1, SERPINC1, BSCL2, TMEM68, FGFBP2, MED30, ZFAND3, ASB14, IGSF8, GNS, FASTK, TBL3, GCH1, NAA60, NHP2,
TMED9, DNM3, TFCP2, KCNQ1, COX20, PLIN3, TXNIP, ZNF318, SDF4, KIRREL2, CILP, ATF1, PCMT1, COL3A1, GBP3, C15orf61, PABPC4, EWSR1, PHF3, NCLN, ASAP3, SIPA1L1, GNA15, FOXO4, COMP,
BRI3, LDHB, FLOT1, WDR1, INSR, SNCA, PAGE3, WDR33, H4C14, USPL1, ELOF1, FH, EXOC1, GBP5, FGFR1, ADPRH, DYNLRB1, CD244, PTP4A2, NCK2, C1orf174, DBI, SCEL, CD44, BCL7B,
FRA10AC1, BID, GALNT13, CHID1, NELFE, FAM107B, ATP11C, ATXN10, UHRF2, CFDP1, KIAA0513, PSMC3, KRTAP3-2, MYO1G, SS18, COX5A, CD9, SNX10, MLYCD, DDI1, RASSF1, TOMM70, KLF13, CD1C, PMF1,
SMARCA1, CXCL8, ENTPD4, RER1, PHIP, RPS14, BCLAF1, TRHDE, RPIA, HNRNPA1, SEC16B, ADAM32, GNB4, SMG1, SECISBP2, RRP8, RAB2A, PRPS1, PRAM1, LRP6, IL4R, BTBD6, CENPK, DEK, VPS53,
PKN2, ARID5A, HSP90B1, PRKAA1, IFI16, H3C11, SLC35A2, ARL6IP5, LPA, KRT16, ZNF20, HS3ST2, NADK, SUPV3L1, NUP35, MTMR11, DEGS1, DDX49, IL1RAP, ZNF579, DMRT2, LNPK, LTB4R, CEP83, USP17L5,
RXRB, SATB1, DCXR, USP25, HMGCLL1, TWF1, SERPINB1, SFI1, ACTB, FYN, ITGB2, WWP1, AKR1A1, CPNE8, CALR, SUDS3, ATP1A2, TRIM27, RAPGEF1, SDHA, LCN8, HMG20A, CTPS2, WDR83OS, N4BP3,
CCT3, MORC3, AP3M2, TRA2A, TPR, SNX3, KRT85, AKAP17A, NAPB, RBM3, TMPO, KTN1, MAEA, MRPL37, TPPP3, APOA2, HMX1, FLT3, IRAK3, TM9SF2, ANKRD22, MRPL13, FXR2, AP3S1, C9,
SNX18, GPI, BAZ1B, DCDC2, PROC, MAP1LC3B, COPG1, FLYWCH2, DHCR24, BCHE, ZNF816, IL6R, ISOC2, TMEM65, RPS11, PADI2, TPI1, ACP3, BCL2L13, SORCS2, MX1, IL10RA, NCKAP1, CLCC1, KNTC1,
CAMKK2, HMGN1, ZNF721, LPGAT1, PGAP2, ZNF562, ARF3, FMN1, DDX5, TERF2IP, KCNH3, CCNL1, PABPC1, UBE2Q1, DHRSX, PPP2R3C, NISCH, MYBL1, CYP4F12, CRNKL1, SYT14, CHI3L1, CCND3, SPMIP4, MGST1,
PPP2R5B, PRKCB, POLR2G, STARD3, SHARPIN, UFC1, NAT9, NFIL3, CT45A3, NUP50, HBG2, SYK, CRLF3, GOLT1B, TPCN2, ZFYVE26, MBL2, GOLPH3, SIRPG, C8orf58, PSMC6, RNASE2, AKAP9, KXD1, ANKRD27,
HDAC8, GSTZ1, MAPRE2, SRSF11, GIMAP4, STRA13, GLP1R, H3C15, FAU, SYPL1, MSN, JAK2, S100A5, SLC25A22, OTUD4, KRTCAP2, NOB1, PKN1, SLC2A14, OXA1L, NAPG, PABPC5, PIM2, LRRC40, ARHGEF3,
OTOF, MYH10, MAPK13, ERLEC1, RPS5, PRPSAP2, VMP1, DHRS7B, RIBC1, RASGRF1, UTP11, TNFSF10, HSD17B8, ZBTB11, C5orf15, GOT1, CFH, MAP3K5, GADD45B, ELMO2, COMMD5, SPTLC3, TRIP11, MOB4, DSEL,
LVRN, CYB5R1, PDIA3, SAP30BP, DGAT2L6, ZSWIM8, LRP11, BLOC1S3, CAT, RALYL, BLTP2, TNFAIP8, TMEM115, CLEC18C, KRT83, HSPA4L, GSS, KIDINS220, ASRGL1, SERPINB6, GPR179, PRPH, IL18BP, SH3BGRL3, EPRS1,
PAN2, SAA1, LILRB5, ZNF75D, SUPT4H1, ITGA4, POLDIP3, CD151, APOB, AMPD2, TAF4, MTREX, VAV1, GNG7, SF3B2, ESRRA, GLUD1, ATP5F1E, SLC25A10, BEX3, ZNHIT3, CD48, KIT, SPINT1, SCAF11,
PCOLCE, AASDHPPT, PTPN2, ADSS2, CCDC90B, UBE2K, AGPAT2, TOB1, PAXX, SLC30A9, TUBG2, STK4, NPTN, NOTCH4, DAP3, PARVB, ITPR2, IRF3, C1orf54, HMGXB3, RENBP, VARS2, BIRC2, H3-3B, FCGR3A,
SUCO, ASGR1, ASPSCR1, ZDHHC5, ACAA2, UBE2O, SRM, IRF5, TMEM80, EIF3CL, SCIMP, FAM174A, SUPT6H, ZNF280C, LIMS2, HLCS, CNTRL, GADD45A, NIPBL, PPP1CB, TMCC1, RALB, UBE2M, ATP6V0E1, ICE1,
PFAS, SNRPC, TMPPE, WBP1L, LRP1, TNXB, AGO1, KRT26, SNAPC4, MIB2, HDGFL3, BCL11A, TBCA, MAP3K20, BRD4, NIT1, NFE2L2, NECAB1, BLOC1S1, CCR1, TMEM70, RGPD3, MISO1, FAM13B, SERPINB10,
DGKD, C9orf78, EHD2, PALM3, ANO10, CTAGE9, ELMO1, TIMM17A, ELOB, TKFC, IL22RA2, ASPM, PELI1, ISG20L2, GPX3, CDKN2AIP, ACOT7, TRIM6, KIF21B, EP300, MEFV, AGFG1, ATF7IP, PRRX2, CENPF,
ZC3H11A, CPSF7, PPM1G, RGS10, WDFY1, ACTRT1, EFTUD2, COPS5, MKKS, ZNF680, GDPD5, TGFBI, GPD2, ANPEP, PCCB, AP1G2, CCT5, SLC49A4, SATL1, SHFL, H2AC15, GDI2, SYF2, NCAPD2, SNRNP48,
CARS2, LSMEM2, H3C14, KRT31, VPS4A, DSP, MEA1, TSR3, TIPE3, PDCL3, DDIT4, DENND4A, IRAK4, DRC1, RFTN1, GARS1, ACYP1, IL13RA1, PIP4P1, RPA2, CLK3, NOL6, TRMT112, ASMTL, FSCN1,
RHOJ, ST14, MMP25, PZP, TIA1, CAPN15, CEMIP2, IMPDH1, ANK2, HLA-G, OBSCN, RASSF2, MED12, PRKAR1A, TMEM167B, POTEB, STARD7, ELF4, TSPY2, H4C4, EIF2AK1, ACO2, TMEM205, SEC24B, PSMA1,
RPL36, RRAGD, AKAP13, COL1A2, SCOC, MRPL12, PRMT1, OGDH, PPP1R14A, KRT13, UBR1, TLE3, UBTD1, PPP3CB, ARL8A, BABAM1, NOL9, CBLB, MIER1, ADK, UBL5, RBM6, STOML3, SPAG9, YBX3,
FBP1, NOX1, CFAP45, GFPT2, MTAP, SMDT1, SPNS1, WTAP, PPP2R5D, GPR153, NXT1, VPS51, PNPLA3, MIDEAS, MIA2, POTEI, TOR1AIP1, TNPO1, CLP1, POLR2A, KAT2A, NOTCH1, CRTC3, FBH1, RANGAP1,
RAB1B, OSTM1, FTO, LRRD1, CACTIN, CD93, TRAPPC12, INTS10, SOX4, PSMD6, SNRPG, EAF1, HEXA, CLDN5, POMP, TMTC3, CASP9, CAB39L, TMEM248, COX8A, KDM5C, KIAA1958, TIMCC, MYCBPAP, SRD5A1,
RTKN, TMCO6, RABL6, MXI1, HBB, CLIP1, GALM, GNPDA2, FBXO9, KLF10, AIFM1, UTRN, ITIH3, NCOR2, UVRAG, GOSR1, CRMP1, POFUT1, VPS16, SRPK2, FAR2, XPO1, H2AC6, CSPP1, TSPAN14,
GLDN, FUNDC2, H2BC8, PIGT, PRADC1, ATP6V1H, DOCK8, MAPKAPK3, KLHL38, CFHR1, IFITM1, TRAPPC2L, STK32B, NMNAT3, EMB, H2AZ2, IGFBP7, MRPL41, ZNF786, HEATR5A, CDH5, SUZ12, C5orf24, PFKM, ARL8B,
MAB21L4, HSPA2, ETV3, CAND1, DICER1, PLD3, PFN2, TENT5A, ADAR, CHSY1, ARTN, NUDT4, CLN6, ADAMTS3, CKMT1B, CTSS, RPS15A, SELENOH, H3C1, THAP4, GLA, TMEM192, PRMT5, FBXO7, TRUB1,
TXNRD2, DOCK4, C1R, GATAD1, ATP13A2, LILRA6, ZYG11B, PRNP, HACD4, HNRNPR, ABI2, CHCHD7, RNASEH2A, TRIB1, ST13, UBE2J1, SMPDL3A, FYB1, WLS, ZXDC, PRSS48, RPS13, CYLD, SH3PXD2A, MCM2,
ARHGAP32, RAB3GAP2, MMP2, FUZ, CFAP300, INA, SGTA, C1orf52, GALC, LDAH, S100A12, PCBP4, CRISP3, JCHAIN, ARHGAP15, TEPSIN, GP1BB, FAAP100, GAS2L1, SEPTIN7, NT5DC1, COPA, LANCL2, XXYLT1, PHF6,
AMD1, H2AC7, COA4, LAMC2, COG2, AFF4, XRCC6, ATP1A3, SCD5, MPC2, TNFRSF14, DCBLD1, SMN2, HDAC1, PCBP1, HSPA1A, TGFB1, HLA-F, HECTD4, EOLA1, YY2, PIAS1, EVI2A, CSTB, SCAMP3,
PDZD9, DOCK10, CEP85L, RO60, PUF60, KIF1B, FRMD8, TMEM43, NOM1, LIMD1, OTULINL, HVCN1, DDRGK1, RBIS, ATCAY, SEC24D, PFKFB2, PPP6R3, HAAO, SP110, LNPEP, EML2, SRSF12, SP100, KRT5,
ALDH9A1, RRBP1, NECAP2, RILPL2, ZNF462, PROSER2, STIL, CD248, TSPY8, RPS6KA1, SEC24A, TUBB4B, DYNLT3, POP7, MAPK3, FAM120A, MOB1B, LAMTOR2, GNG11, PSMA2, PSTK, TLR5, GFER, RANBP3, EMC7,
PRKX, HMGA1, ARHGAP26, IL1RN, ALDH1A3, CD2BP2, PTGES3, CNPY4, SH2B2, CLTC, RUFY1, ZNF277, LARP4, DYDC2, INKA1, AGTRAP, PGM2, PIK3R1, ZBED10P, CAPN8, ARPIN, KDM2A, U2AF1, UBASH3A, CTBP2,
CD38, TMEM179B, KCTD5, IRAK1BP1, GOLGA5, PPID, GRWD1, RETREG2, TMEM71, CLIC2, WFDC3, CLPP, UNC93B1, DCK, TLR9, MDH1, NFIC, CHIC2, NUMB, RHOQ, F13A1, KRT74, VWA3B, SLC25A51, CFHR5,
TMEM176B, PMPCA, ATM, AGL, DDTL, MAGEH1, PPP4R3B, VKORC1L1, PDIA6, KHDC4, MCCC2, SIGLEC9, ACBD3, CORO6, RBBP7, PPP2R2B, CRYZ, CCL3, APRG1, ZC3H4, AKT2, CDC42EP3, IGBP1, CD5L, MTSS1,
BLOC1S5, COPZ1, KRT6A, B4GALT4, GNAL, ANAPC2, CDRT15, ATP2A1, PABPC1L2B, FCGR1BP, STT3A, RAD23B, DDX54, LAIR2, ACTA1, SERPINA5, DRC4, FMNL2, SRSF10, COPS8, NUPR1, MAD1L1, USP17L10, ZFC3H1, FDFT1,
PPA2, TRIM13, CDK5RAP1, ENTREP3, CHMP2B, CSTPP1, AP1G1, NT5C, GNAT2, CDC20, LAMA1, TRAF3IP3, HCN2, SLC3A2, HIPK1, CP, NFKB1, FOXA3, PAFAH1B1, DUSP26, ATP1A1-AS1, PRTFDC1, BLOC1S6, TOP1MT, UPF1,
AATF, LYSMD2, YIPF6, C19orf38, MRPL28, COX14, TALDO1, CD68, HMGB2, KDM4B, BMP6, RPS4Y2, SIGLEC7, TFG, ARHGAP10, HIF1AN, EIF2AK2, RAB11FIP1, FAM229B, TRMT61A, SAMD9L, UQCR11, SPARCL1, C4BPB, TMEM126A,
EIF3F, GOLGA8K, GPRIN3, GIGYF2, DHRS4, VIPAS39, NEIL1, FAM111A, ALDH16A1, MAST2, PCYT2, METAP2, CCZ1B, COL27A1, TCEAL4, TTC17, ZNF503, ABCC4, H2BW2, MPP1, PPIA, FBXL12, PLEKHN1, GATC, NUCKS1,
TOMM5, METTL13, TUBAL3, COX4I1, PPIG, MPC1, DYNC2LI1, PDIA2, UXS1, KLK9, GMDS, SLC25A36, PLCH1, TGOLN2, ABTB1, UGT8, H3C13, DYNLT2, ADRM1, ELP5, PLEKHH2, GNG5B, BCL3, OSBPL1A, SYNJ1,
RAB37, FAM25C, UFSP2, ETFDH, LILRB3, YIPF1, ZNF331, ANP32A, TIMM8B, VASP, APOM, MT-ND2, SGSM2, LEPROT, CYTH1, HYCC1, PTTG1, INTS11, PAQR4, FCGR2A, CNOT3, CYB5A, DDX6, RSAD1, SLC25A4,
LHX8, LRRIQ3, H2BC9, MAP2K1, RPLP0, PIK3AP1, MREG, PPIE, CFL2, IMPACT, FAM50A, UBE2C, CCDC93, RHOG, LY75-CD302, MIA3, PRKCSH, PRCP, CALHM2, ZRANB1, ARMH3, LRMDA, RPF1, ORM2, ERLIN1,
LILRB2, PFKP, ASCC3, DTX3L, HERPUD2, PPIH, CRELD2, GTF3C5, H3-4, EPM2AIP1, CASTOR1, ZNF563, ZNRF3, TRIP6, KRT1, NOP56, TMEM134, RBM23, CPM, RAB34, CYP20A1, KDM4A, TMEM25, HDGFL1, TUBA3D,
CCT8, C6ORF50, ATF3, ATG4D, DUSP14, SLC9A7, MICAL2, ZNF521, RTL6, MTX1, COG4, SNTB1, TM9SF3, RASA4, RSU1, SYNGR1, JPT2, LRRIQ1, ERGIC2, KDELR2, CASD1, CPPED1, AP1S2, RPS27A, EIF3E,
SGPL1, DAPK1, CFI, DNAH9, APOL3, SLC27A1, GMEB2, IRF2BPL, OFD1, CRIPT, MAPK4, SSNA1, SH2B3, KAT7, SLC25A46, FOLR3, GCHFR, EIF3C, ZNF326, LRG1, ADAMTS19, SCRN1, MTA1, ZNF526, TMEM97,
ANKEF1, SDR39U1, KARS1, SLC25A47, POLE3, UBE2Z, STK3, SBNO1, RAE1, NUP155, MTF2, TMEM87A, VEGFA, COMMD10, NXPH3, NME3, OVOL3, CHAC2, PHF5A, SETD1B, RNPEP, CLCN3, SERPINA1, CDH13, EEFSEC,
CSTF2, G0S2, TAX1BP1, RAB4A, ZFP36, RBM15, DIABLO, TGFBRAP1, APOA4, CSNK1D, PAK1IP1, PCMTD2, LILRA1, CD4, ABI3, RAD54L, UBE2S, GBP1, SLTM, SNX17, ACADSB, SF3B4, PHF10, MMD, H1-8,
RPL36AL, DDI2, MRPL11, CASC3, PXDNL, RNF10, BRMS1, METTL18, ATP10A, NUCLEOLIN, RAB38, AHNAK, LCP2, CD72, WASL, DCUN1D1, ANKRD24, FAHD2A, HK3, PROK2, CD37, TNFSF12, ZNRF2, UBLCP1, ZBTB38,
GSN, ATP5MK, CCDC71, CFAP57, CTAGE8, OLA1, USP3, CLTA, REEP5, SEC31A, TTI1, NLRP1, ALG5, ESPN, MTARC2, RCHY1, HAGH, ZNF670, UBE2J2, KBTBD11, A1CF, SLC35B1, NSDHL, TUBB4A, HTR6,
MRPL1, DYRK3, MYL10, RPL10, PPP2R5A, NDUFS7, BCAP31, NDST2, PRXL2B, TRIM4, CLPB, ENOPH1, EIF2B4, VPS52, KIAA2013, SF3B3, REEP4, MADD, PROS1, GDPD1, PLAA, ZGRF1, SERPINB9, COMMD7, FER,
ZNF594, SPCS2, PPP2R5C, LSG1, DNAH17, TIMM9, ALOX5, KLF11, DOCK5, NCOR1, NDUFAB1, PRDX3, DPYSL2, DAG1, TF, TFPT, CD53, LEMD2, TMSB4Y, NAIP, CHCT1, KRT6C, ZNF467, PHF1, QSOX1,
RPL35A, PRPF4, FOXJ3, FMNL1, FAF2, EVI2B, DHX29, FAM186B, PPP1R11, ASL, CTDSP1, TSC1, PIGK, IGFBP4, POLD4, MTHFR, TPM2, CXCR4, TNIP2, DHX36, SLC12A9, KDM1B, ANO2, SFXN5, JUND,
PIK3R3, IFI44, CFAP20, C9orf85, PTBP3, MNMIP1, C4B, H2BC15, LRP5, CPVL, MCAM, PPME1, H3BLX2, ZNRD2, GAPT, DSTN, RTCB, BCL2L1, ADA2, VSIR, NDUFB3, UBXN2B, FLII, SNN, PRPF38B,
STK26, CYTH3, CELSR3, MAD2L1, DPP7, ICAM3, FKBP4, MAPRE3, PARK7, ARL6IP6, ZNF91, IMMP2L, COL4A5, LRR1, RNF103, CYC1, BAZ2A, POU2F2, ZMYND11, MMAB, PES1, KRT77, ACTR3B, TTC28, TINF2,
CPT2, ARL1, HSPD1, C8B, UAP1L1, RPA1, ATP13A5, PARP9, CDK16, CD79B, PARP4, CD84, PCIF1, N4BP2L2, NDUFV1, SLC35E2B, USP7, RASA3, NCBP2, EMP3, GOT2, AKIP1, ARHGAP9, FLNB, NAB2,
TMEM165, ATRIP, SP8, MAML1, GYPC, SLC38A11, ZNF354C, SOWAHD, NCDN, USP17L13, TNPO3, PPP1R12C, TUFM, EPOP, KPNA2, LEPROTL1, CNIH1, TRMT2A, NME4, SLC20A1, HEMGN, C11orf68, FUCA1, BTN3A2, ZNF207,
TENT4A, PTPN13, ATG3, ARAP1, STX12, ALDH2, ABHD17A, ACTA2, BTD, ALDOC, DYNC1H1, PITPNC1, NCOA3, CDK18, YARS1, TMEM209, NOL8, IMP4, ABCD3, DYNC1I2, UBE2D3, RRAS2, RAB2B, ELANE, NIFK,
ELOA, IGFBP3, EFHD1, DNAAF10, DCAF8, NDUFA6, POSTN, FETUB, AIG1, DDOST, MRPS26, KRT7, RPL18A, MAP10, LEO1, ATPAF1, SERPINI2, THOC6, GALE, SSH3, ATRN, PTMA, H3BQZ7, MET, TUBB3,
PPIL4, RPL30, OSCAR, SPARC, EIF2S2, CPAP, FN1, FUCA2, CWF19L1, HCFC2, CERS6, PSME3, HTRA2, DAPK3, TAF10, BLTP3B, AK9, CR1, SARS2, PPHLN1, ALG3, UFL1, SPTBN1, ALDOB, BAZ2B,
TMEM263, GRPEL2, DEUP1, ANAPC11, EML4, VPS33A, CISD2, I3L2F9, THRAP3, ELP3, CTSH, TIPRL, AMMECR1, ACAP1, GALNT2, NUDT1, KIF27, SNX32, TYROBP, MRPL14, TEX35, PHKA2, FGFR2, LONP1, CCDC18,
SLIRP, CENPA, PAPOLA, AKR1E2, DGAT1, SMARCA4, PDLIM5, TUBA4A, RGPD2, KRT18, TSLIG3B, ENTPD1, SLC25A44, ZBTB18, PAK1, FOLR2, BRD9, ALDH3A2, ACAT1, MPHOSPH10, COA3, HGH1, CGAS, ZFP69, CLK4,
TRMT10C, FCHO1, CEACAM19, LCK, EMD, ANAPC4, LGALS9C, DBH, TM2D3, KHDRBS1, TIGD5, MUSTN1, EIF3B, RAB25, UBE2F, SETD3, BHLHE40, RABGAP1L, IRGQ, SDCBP, TPK1, CNPPD1, EXOSC8, PAK2, PTK2,
LRRC58, SNRPB2, MIF, TOLLIP, METTL21A, PICALM, SYMPK, GRK5, HLA-DOB, KCNK7, CCT6A, SETD5, ZNF565, RAB13, SORBS3, KDM7A, ATG13, DFFA, HNRNPLL, GDF11, PSMC1, CENPS-CORT, CENPB, PTP4A1, ZNF398,
CHD2, HLA-A, AL592170, ATP13A1, HMOX1, ANKRD11, TMEM131L, PCYOX1L, CTPS1, POLR3E, SLC66A3, AGPAT1, CEP19, RAP2C, ERI1, KRT38, MTCP1, HIBCH, SH3BGRL, PLEK2, RNF11, ATF5, ATXN1, GUCY1A1, F13B,
KRT71, PAN3, COPS2, NR3C1, SYNCRIP, SULT1C3, SMARCC1, GDI1, NSMCE1, YWHAB, HSP90AA1, USP9Y, TANGO2, USF2, PRF1, GIT1, KRT25, FKBP1C, ATP6V0E2, ATP6V1C2, NKG7, AHCYL2, TRNT1, LAMP1, ZNF574,
RPL27A, SLC15A3, TMED1, RAD21, RBM39, TBC1D14, HPCA, ITPR1, HLA-DQB1, NELFA, GANAB, TPD52L2, MAP3K7, MRPS11, ADRB2, EEF1E1, FOSB, POLB, CSTA, TBC1D2, JPT1, ZBTB1, USP17L15, SUN1, EIF4E,
AKTIP, ZMAT2, POLR3K, EVPL, RAP1A, ESCO2, MPEG1, B3GNT4, CDS2, MT-ND5, LARS1, DCTN4, THOC2, NUBPL, CNDP1, LIME1, MED23, TENT5C, MPPED1, XAF1, TMEM150A, DCPH1, ZNF385A, ORMDL3, R3HDM2,
SF3B5, ACSL3, RAB5B, NPLOC4, MRPL52, URI1, STING1, RAC2, AGO4, NUP43, TMEM33, PRSS3, UBA52, HMSD, HOXC13, SUCLA2, PPP2R1B, RAB9A, ARID4B, ARHGEF18, JTB, GIGYF1, MYL6B, ADGRE2, USP48,
MT-CO1, USP15, RNF207, PLRG1, PTPN6, GLOD4, TRIP12, H2AC14, INTS5, ATP5F1A, PCTP, ATR, SSBP1, SLCO6A1, SHC2, CFAP410, BRIP1, BRMS1L, IRF1, MSL1, SPRED1, UBE4B, KRT73, HAMP, IGSF6,
ZMYM3, TBC1D8, TMEM53, LARP7, HLA-DPB1, RPL28, MAP2K4, SCYL1, PRICKLE1, MAFB, KIAA0232, PNMA2, MRFAP1L1, MAX, FCHSD2, AARS2, RNF170, NARS1, FAM25G, COX6A1, TEP1, ABCB8, PABPN1, CHFR, CLINT1,
MARK2, PARP12, PNKP, MCM7, RPL17-C18orf32, FUT3, TMA16, SCRIB, STK25, DHX57, ABHD11, ADNP, SPTAN1, ZCCHC9, MAST3, PLP2, ABCB9, SVIL, CSF3R, ASPH, ABI3BP, IBTK, SPOP, N4BP2L1, RANBP6,
MAGED1, HK2, RALGDS, RIGI, MEGF9, CD46, LYST, TXNDC15, CCDC88B, TUBGCP3, SMCO4, RBM12, TRIM44, CREBL2, PPP6R2, FBXW11, EGFLAM, ZNF181, ACSF2, NUP160, KYAT3, BCR, CNTNAP1, DNAJB9, INTS1,
GTF3C3, ALG10, ASXL2, PPA1, IPCEF1, DCLK3, SMNDC1, PBX2, GRM4, OAT, TACC3, ARHGEF7, SPAG8, CDK15, SEC23A, BCAT2, PSMD8, SETD2, TIPARP, PSMG1, LBR, CASP1, DUSP23, DENND5A, ERBIN,
SKIC3, LACTB2, ARFRP1, PDGFC, QRICH1, DNAJA3, NPC1, PTPRA, NGLY1, TOM1, EPHB4, RIN2, IPO9, FBL, TIMP2, ZNF607, MIF4GD, TAF1C, GEMIN5, PTK6, MYH7B, NACA, HNRNPD, TNFSF14, ZC3H7B
